# NY

Organism: Homo sapiens
Source: Harmonizome dataset COSMIC Cell Line Gene CNV Profiles
Set type: cell line
Association: gene-cell line associations by copy number variation of gene across cell lines
Measurement: copy number variation by microarray

High copy number (26):
B3GAT2, RPIA, OGFRL1, LINC00472, SPMIP9, MIR30A, MIR30C2, EIF2AK3, FOXI3, SMAP1, KCNQ5, ANKRD36BP2, RIMS1, MIR4436A, LOC574538, SLC6A13, IQSEC3, SLC6A12, CCDC77, KDM5A, RAD52, WNK1, NINJ2, LOC100049716, B4GALNT3,
ERC1

Low copy number (22):
PDCD1 FGF7P3 TUSC7 LOC728323 LINC00550 KLHL1 DACH1 ATXN8OS LINC00348 ECT2L PCDH9 PTPRG MSRA GSTT4 SPATA31A6 GSTTP2 OR2T11 GSTT1 LOC391322 OR2T10 CNTNAP3B CES1P1
